Organism: Mus musculus
Source: miEAA, GO Annotations indirect mature

microRNAs (2):
mmu-miR-376b-3p, mmu-miR-7a-5p

microRNA set: positive regulation of T-helper 17 cell differentiation (GO:2000321)
